# plasmacytoid dendritic cell activation

Organism: Macaca mulatta
Source: Gene Ontology annotations
Aspect: biological process
Evidence codes: IEA electronic annotation

A change in the morphology or behavior of a plasmacytoid dendritic cell resulting from exposure to an activating factor such as a cellular or soluble ligand.

Genes annotated directly (1):
- LAG3 (lymphocyte activating 3): involved in, IEA

Further genes annotated to more specific terms (1):
IRF8

Identifier: GO:0002270
Parent terms: is a leukocyte activation
Child terms with annotated genes: plasmacytoid dendritic cell differentiation (1)
